# Follicular thyroid carcinoma

Organism: Mus musculus
Source: miEAA, MNDR precursor

microRNAs (1):
- mmu-mir-122
